Transcription factor: PAX6 (paired box 6)
Species: Homo sapiens
Database: ChEA3 tissue library, muscle
Content: genes co-expressed with the factor in samples of this tissue

Co-expressed genes (300):
SOX2 RAX CRB1 RP11-761N21.2 RP11-179A10.2 VSX2 EYA1 AC006509.7 CCNI2 RP11-290O12.1 RPS20P35 RPS20P2 HTATSF1P1 RP11-390K5.1 RPL41P2 SCYL3 RP11-24B13.2 SPATA4 AC016700.6 SPATA17 Z97634.3 GARIN2 RPS23P8 TYR RP11-344L13.1
ZNF333 PLD5 CH507-152C13.3 SLC60A2P1 RPS6P7 DAPL1 RPL39P3 TBR1 DCD RP11-113I24.1 MYADML MTND6P10 UBXN6 CRABP1 RP11-358L22.2 RP11-484L7.1 RP11-1217F2.18 AC005255.3 RP5-994D16.11 RGS12 MMAB B3GAT2 RP11-694O4.1 RP11-328L11.1 RP11-154D6.2
ATOH7 MSR1 SHH MTND6P13 FGF19 CTD-2224J9.4 RIT1 RHD MTND1P23 RP1-190J20.2 ZNF688 RBM22P2 RGS16 NF1P3 OTX2 RP6-166C19.22 RP11-354K4.1 MTND2P6 PLSCR5 POU4F2 EXPH5 OTX1 AC073055.2 PCDHA1 HNRNPDP2
MIXL1 HNRNPA1P40 RP11-404E12.1 RP11-1217F2.17 AP000619.5 AC026271.5 FEZF1 RP13-93L13.2 CMB9-22P13.1 STPG1 HES5 RP5-928E24.4 AGGF1P5 AMER3 LYPD4 BEX3 RP11-567B20.2 APOBEC3D RP11-563H6.1 STK31 ARHGEF26 ZNF397 PAX5 LCMT2 NR2E1
RP11-185J20.2 RP11-331O9.2 CAPN12 NEUROG1 BLOC1S3 SLC26A4 MAGEA2 GPM6A MAGEA3 RPS29P24 CTD-2521M24.4 TRIM77BP RP11-628J14.1 RP3-416J7.1 MTND2P7 RP3-468B3.4 GCNT4 ELL2P3 CTD-2272G21.1 SRGAP1 CCDC74BP1 GALP OR5T3 NEUROD1 LHX2
BEX1 BCL11A KATNBL1P1 RP11-483E23.3 RP4-724P12.2 MT-CYB PCDHB1 PRRG3 RPSAP48 DCT MC4R OR6C3 RP11-617J18.1 MAGEA12 RFC3P1 TMED4 ZNF280B HDHD3 AP000568.2 MLLT3 CTC-575D19.1 NANOGNBP1 GTF2IP13 OR4U1P PTAFR
OR4K15 TTR TAGLN3 ZNF738 ZNF286B FABP7 CPB1 OR6K5P MND1 SLC3A1 AC005752.10 RPS27P18 HS3ST1 COMMD4 ELAVL4 PPM1K PCDHA5 OR5A1 OR4K6P CMAS VN1R17P OPRPN RP11-298E10.1 GAGE12H ANKRD13D
SPRR1B ORC6 CEP41 PDE6D CSAG1 MARCKSL1P2 AC012497.2 ZIC2 AC009091.1 RP11-649E7.8 HOXA5 OR4A44P BTN3A2 YWHAZP8 OR4K12P RP11-101B14.1 OR4K1 OR8V1P CELF4 OLIG3 RP3-499B10.3 GJA10 PAQR8 OR7E28P FANCD2
CREG2 OR5W1P BRI3BP RP11-107P7.2 NAP1L6P ZC3H8 LIPH NEUROD2 FZD3 TAAR9 CNNM2 RAB28P1 LLPHP1 STXBP3 RP4-614C10.4 ZNG1E RPL13AP5 OR4L1 CSAG3 MYT1 ZIC5 PTMA SLIT1 OR6C74 ATP6V1B1
DMBX1 CTD-2014N11.3 ANKRD34B RP11-35D5.4 APOOP1 RP11-93O17.2 RAPGEF4 EI24 MTND2P22 SFTA3 TMSB15A SLITRK5 GNGT1 GDPGP1 KSR2 MTCO3P4 OR8A3P OR8B2 ZNHIT1 CTXN2 PLCH1 SLC5A2 OR4F5 SLC24A2 TNP2
WNT3A AC018717.2 MPZL3 H3-3A FRMPD3 LARP7P1 CNTN2 RAB6D RP11-123C21.2 RP11-1113C11.2 RP11-483E23.9 RPL23 TRIM60P13 GCM1 BMPR1B BEX2 AC005178.1 BEND4 AC112719.1 NKAIN3 RP11-324H7.1 PCLAF RP11-566K19.8 HSPE1P4 ONECUT2
VN1R36P AL031601.5 SLC9B1P4 RP5-862P8.2 NPVF CFHR4 RD3L VHL OR7E14P IFITM3 RPL35P5 NOL4 LDHBP3 RP11-697E23.1 SAG RP11-955H22.4 CRYBA1 SLC13A5 SNRPD1 RNFT2 SH2D3A FABP5P4 NEFHP1 RP11-461G12.2 INSM1
